SECISBP2L
Homo sapiens, miEAA, NPInter mature

microRNAs (145):
hsa-miR-27a-3p, hsa-miR-2113, hsa-miR-524-3p, hsa-miR-27b-3p, hsa-miR-548b-3p, hsa-miR-548j-5p, hsa-miR-579-3p, hsa-miR-3163, hsa-miR-19a-3p, hsa-miR-548g-3p, hsa-miR-30e-3p, hsa-miR-485-3p, hsa-miR-507, hsa-miR-4500, hsa-miR-98-5p, hsa-miR-519c-3p, hsa-miR-34b-3p, hsa-miR-559, hsa-miR-340-3p, hsa-miR-3118, hsa-miR-548a-5p, hsa-miR-103a-2-5p, hsa-miR-323a-3p, hsa-miR-1261, hsa-miR-16-1-3p,
hsa-miR-647, hsa-miR-455-3p, hsa-miR-30a-3p, hsa-miR-513b-5p, hsa-miR-143-3p, hsa-miR-19b-1-5p, hsa-miR-126-3p, hsa-miR-548u, hsa-miR-3201, hsa-miR-520d-3p, hsa-miR-548m, hsa-miR-429, hsa-miR-550a-5p, hsa-miR-1179, hsa-miR-142-3p, hsa-miR-641, hsa-miR-802, hsa-miR-497-3p, hsa-miR-30d-3p, hsa-miR-200c-3p, hsa-miR-7-2-3p, hsa-miR-1255a, hsa-miR-548i, hsa-miR-589-3p, hsa-miR-548c-3p,
hsa-miR-15b-3p, hsa-miR-582-3p, hsa-miR-144-3p, hsa-miR-889-3p, hsa-miR-1537-3p, hsa-miR-374a-3p, hsa-miR-944, hsa-miR-656-3p, hsa-miR-578, hsa-miR-200a-3p, hsa-miR-4261, hsa-miR-138-2-3p, hsa-miR-649, hsa-miR-499a-3p, hsa-miR-548h-5p, hsa-miR-2278, hsa-miR-130a-3p, hsa-miR-323b-3p, hsa-miR-4458, hsa-miR-3188, hsa-miR-216a-3p, hsa-miR-1260b, hsa-miR-34a-3p, hsa-miR-1200, hsa-miR-3156-5p,
hsa-miR-607, hsa-miR-373-3p, hsa-miR-141-3p, hsa-miR-335-3p, hsa-miR-4280, hsa-miR-100-3p, hsa-miR-205-3p, hsa-miR-329-3p, hsa-miR-3143, hsa-miR-557, hsa-miR-548o-3p, hsa-miR-16-2-3p, hsa-miR-125b-2-3p, hsa-miR-544b, hsa-miR-202-3p, hsa-miR-370-3p, hsa-miR-224-3p, hsa-miR-379-3p, hsa-miR-519b-3p, hsa-miR-1323, hsa-miR-4282, hsa-miR-1260a, hsa-miR-885-3p, hsa-miR-146a-3p, hsa-miR-4316,
hsa-miR-4274, hsa-miR-3666, hsa-miR-548w, hsa-miR-382-3p, hsa-miR-200b-3p, hsa-miR-4295, hsa-miR-548d-3p, hsa-miR-450b-3p, hsa-miR-495-3p, hsa-miR-545-3p, hsa-miR-616-3p, hsa-miR-466, hsa-miR-590-3p, hsa-miR-301b-3p, hsa-miR-646, hsa-miR-134-5p, hsa-miR-219a-1-3p, hsa-miR-518a-3p, hsa-miR-361-3p, hsa-miR-1243, hsa-miR-107, hsa-miR-34c-3p, hsa-miR-490-3p, hsa-miR-432-3p, hsa-miR-378a-3p,
hsa-miR-216b-5p, hsa-miR-362-3p, hsa-miR-568, hsa-miR-519a-3p, hsa-miR-21-3p, hsa-miR-1283, hsa-miR-609, hsa-miR-488-3p, hsa-miR-377-3p, hsa-miR-4307, hsa-miR-3120-3p, hsa-miR-130b-3p, hsa-miR-4264, hsa-miR-301a-3p, hsa-miR-4317, hsa-miR-92a-2-5p, hsa-miR-505-3p, hsa-miR-527, hsa-miR-454-3p, hsa-miR-522-3p
